interleukin-3-mediated signaling pathway
Rattus norvegicus, Gene Ontology annotations

The series of molecular signals initiated by interleukin-3 binding to its receptor on the surface of a target cell, and ending with the regulation of a downstream cellular process, e.g. transcription.

Identifier: GO:0038156
Synonyms: IL-3-mediated signaling pathway; interleukin-3-mediated signalling pathway
Parent terms: is a cytokine-mediated signaling pathway
Aspect: biological process
Evidence codes: IBA biological aspect of ancestor; IEA electronic annotation; ISO sequence orthology; ISS sequence or structural similarity

Genes annotated directly (7):
- Syk (spleen associated tyrosine kinase): involved in, ISS; ISO
- Stat5a (signal transducer and activator of transcription 5A): involved in, ISO
- Fcer1g (Fc epsilon receptor Ig): involved in, ISS; ISO
- Il3 (interleukin 3): acts upstream of or within, ISO | involved in, IBA; ISO
- Jak2 (Janus kinase 2): involved in, IEA; ISO
- Csf2rb (colony stimulating factor 2 receptor subunit beta): involved in, IBA; IEA; ISO
- Il3ra (interleukin 3 receptor subunit alpha): acts upstream of or within, ISO | involved in, ISO
